Organism: Homo sapiens
Source: miEAA, NPInter mature

microRNAs (41):
- hsa-miR-1253
- hsa-miR-126-3p
- hsa-miR-1276
- hsa-miR-1278
- hsa-miR-132-3p
- hsa-miR-139-3p
- hsa-miR-144-3p
- hsa-miR-16-1-3p
- hsa-miR-186-3p
- hsa-miR-194-5p
- hsa-miR-200b-3p
- hsa-miR-200c-3p
- hsa-miR-202-3p
- hsa-miR-21-3p
- hsa-miR-212-3p
- hsa-miR-219a-1-3p
- hsa-miR-302c-3p
- hsa-miR-32-3p
- hsa-miR-331-3p
- hsa-miR-374a-3p
- hsa-miR-374b-3p
- hsa-miR-378c
- hsa-miR-4251
- hsa-miR-429
- hsa-miR-4311
- hsa-miR-4328
- hsa-miR-488-3p
- hsa-miR-548t-5p
- hsa-miR-548u
- hsa-miR-548v
- hsa-miR-548x-3p
- hsa-miR-552-3p
- hsa-miR-561-3p
- hsa-miR-576-3p
- hsa-miR-582-3p
- hsa-miR-583
- hsa-miR-590-3p
- hsa-miR-606
- hsa-miR-656-3p
- hsa-miR-875-3p
- hsa-miR-888-3p

microRNA set: TCEB1
